Transcription factor: ZXDA (zinc finger X-linked duplicated A)
Species: Homo sapiens
Database: ChEA3, Enrichr query co-occurrence library
Content: the 300 genes that most often appear with the factor in gene lists submitted for enrichment analysis

Co-occurring genes (298):
ZXDB, NCOA3, EGR1, CHD6, BHLHE40, HHAT, AHNAK, KLF4, PTP4A3, PRNP, HOOK2, DDR2, SERPINB8, IRS2, PXDN, DUSP4, LCOR, CCN2, DPYSL2, HECA, TSC22D3, LRIG1, PHLDA1, KLF9, ZBTB10,
MELTF, RHOB, CITED2, CREBRF, RORA, PCDHB16, FEM1C, PDPK1, SATB1, AURKB, FGFR1, AKR1B1, MAP1B, CADPS2, OSER1, TRPS1, ZFHX3, FZD9, MYC, CDKN1A, COLEC11, NR4A2, BACH2, FOS, PIK3R1,
FBXO32, PKN1, BTG1, PLK2, MBNL2, KLHL24, NFIB, CACNA2D1, XK, NEDD4L, SLC7A11, BEX2, SGK1, ATRX, LOXL2, ITPR2, LGALS12, NRIP1, KLF12, HOOK1, PDE4B, NR1D2, NR3C1, SKIL, NFIA,
SPRY2, PBX1, THBS1, MRTFA, SMIM29, SIK1, PCDHGA5, CFH, VSIG2, DLEC1, TBL1X, CCND1, NR3C2, SMARCA2, GDF15, SOX5, DUSP6, KLF6, ARHGAP42, NBEA, ATXN1, ZBTB20, SMAD7, CXCR4, BCL2,
CXCL10, TMEM47, SOX4, TXNIP, DUSP10, DMD, CELSR1, ITM2C, AKT3, ATF3, CELF2, CPEB2, CREB5, TIMP3, TRIB1, DUSP5, FAT4, MID2, REPS2, HIVEP2, EMB, SULF1, NIBAN1, LPAR1, SESN3,
SLC9A7, ZNF711, SGK3, TINAGL1, HOOK3, SPIN4, MEIS1, KLF10, POLR1G, KCNH4, NUAK1, IL6ST, LRATD2, ALCAM, EPHA4, PIGU, CAV1, MLF2, CCND2, NFIX, BCL11A, NDRG1, VLDLR, ETV5, ZNF292,
CPEB4, ZFP36L1, GADD45B, BMPR2, FZD7, OTUD1, TRIM2, PLPP3, PTPRD, JUN, NR2F2, MAML2, NT5E, ZMIZ1, BBX, CNTN1, CHEK2, FZD1, TSPAN7, KLHL15, DYNLT3, ITGB8, KAT6B, SETBP1, FN1,
IRS1, ASH1L, ANKRD50, NEDD9, JMY, TCF7L2, CD44, TGFBR3, GPC4, RPS6KA3, RETREG1, PLPPR3, ANXA3, AKAP11, JUNB, PDE5A, TRAF3, PPP1R9A, IRF2BP2, MAOA, DUSP12, IER3, VEGFA, PCLO, MT2A,
BRWD3, LHFPL2, ZHX2, CTDSP2, ZBTB41, BAZ2B, RRAGB, UTRN, SH3KBP1, SYNE1, ARID5B, KLF5, CBLB, SEMA3C, ASNS, TNFAIP3, STC2, TRIB2, SRCAP, ETS2, GATA6, PMEPA1, PTGS2, CEBPB, PHGDH,
ARAP2, PODXL, GADD45A, TGFBR2, OGT, EEA1, IGFBP3, ARRDC3, PELI2, CEBPD, METAP2, MAFB, CPA4, LRP6, NRP1, MAF, PITRM1, DDIT4, EPAS1, TRIO, ST3GAL1, BCL6, SEMA5A, FOXO1, PSD3,
MTUS1, SMARCA1, UST, GNPDA1, HDAC9, MEF2C, RAI14, NFKBIZ, RUNX1, ARL4C, ZEB2, ACVR2A, PRKCSH, ZMAT3, ATP7A, GPRASP1, TMTC2, PDE4D, ZFPM2, ROCK1, PRKG1, DHX15, GPD2, CYBRD1, FLT1,
RNF150, RBMS3, SLITRK2, AFF4, EDN1, BASP1, LPP, ANXA1, SH3BP5, HIPK3, RC3H2, MGLL, AFF2, AHR, HIVEP1, GPNMB, NFAT5, FOXN3, FERMT2, CYP1B1, ZFP36L2, GATA3, CSF1
